Organism: Mus musculus
Source: Alliance of Genome Resources disease annotations
Evidence codes: IEA electronic annotation

Associated genes (1):
- Syne4 (spectrin repeat containing, nuclear envelope family member 4): implicated via orthology, IEA based on SYNE4 (Hsa)

Disease: autosomal recessive nonsyndromic deafness 76
An autosomal recessive nonsyndromic deafness that is characterized by prelingual onset with high frequency, progressive hearing loss and has material basis in mutation in the SYNE4 gene on chromosome 19q13.
Identifier: DOID:0110524
Synonyms: autosomal recessive deafness 76; AUTOSOMAL RECESSIVE NONSYNDROMIC HEARING LOSS 76; DFNB76; SYNE4-RELATED CONDITION; SYNE4-RELATED HEARING LOSS
Parent terms: is a autosomal recessive nonsyndromic deafness
